# Formyl peptide receptors bind formyl peptides and many other ligands

Organism: Homo sapiens
Source: Harmonizome dataset Reactome Pathways
Set type: pathway
Association: protein-pathway associations from curated pathways
Measurement: association by literature curation

Genes (8):
ANXA1 APP CCL23 FPR1 FPR2 FPR3 HEBP1 SAA1

Link: http://www.reactome.org/PathwayBrowser/#/R-HSA-444473
